# positive regulation of anterograde axonal transport of mitochondrion

Organism: Rattus norvegicus
Source: Gene Ontology annotations
Aspect: biological process
Evidence codes: IMP mutant phenotype

Any process that activates or increasesthe frequency, rate or extent of the directed movement of mitochondria along microtubules in axons away from the cell body and towards the presynapse.

Genes annotated directly (1):
- Fez1 (fasciculation and elongation protein zeta 1): involved in, IMP PMID:17173861

Identifier: GO:0061881
Synonyms: positive regulation of anterograde axon transport of mitochondria
Parent terms: is a positive regulation of intracellular transport; is a regulation of anterograde axonal transport of mitochondrion
Regulates: positively regulates anterograde axonal transport of mitochondrion
